Organism: Caenorhabditis elegans
Source: WormBase phenotype annotations

Genes whose perturbation gives this phenotype (4):
- daf-2 (Insulin-like receptor subunit beta;Protein kinase domain-containing protein;receptor protein-tyrosine kinase): (allele) WBPaper00038233
- fdgt-1 (Facilitated glucose transporter protein 1): (RNAi) WBPaper00044140
- fut-1 (Alpha-(1,3)-fucosyltransferase fut-1): (allele) WBPaper00024382
- ogt-1 (UDP-N-acetylglucosamine--peptide N-acetylglucosaminyltransferase;protein O-GlcNAc transferase): (allele) WBPaper00038233

Phenotype: carbohydrate metabolism variant
Animals exhibit variations in any process that involves the maintenance, biosynthesis or accumulation of an internal store of carbohydrates within the organism or cell compared to control.
Identifier: WBPhenotype:0002072
Parent terms: is a organism metabolism processing variant
